microRNA set: AADAC
Species: Homo sapiens
Database: miEAA, miRTarBase mature

microRNAs (10):
hsa-miR-374b-3p, hsa-miR-8062, hsa-miR-487b-5p, hsa-miR-4668-3p, hsa-miR-5585-3p, hsa-miR-1179, hsa-miR-3163, hsa-miR-323a-3p, hsa-miR-489-3p, hsa-miR-487a-5p
